# KCNJ2

Organism: Homo sapiens
Source: miEAA, miRTarBase mature

microRNAs (28):
hsa-miR-212-3p, hsa-miR-651-3p, hsa-miR-548aw, hsa-miR-548g-5p, hsa-miR-548f-5p, hsa-miR-9-5p, hsa-miR-206, hsa-miR-1-3p, hsa-miR-6505-5p, hsa-miR-196b-5p, hsa-miR-19b-3p, hsa-miR-196a-5p, hsa-miR-6124, hsa-miR-19a-3p, hsa-miR-6831-5p, hsa-miR-7850-5p, hsa-miR-6509-5p, hsa-miR-331-5p, hsa-miR-548x-5p, hsa-miR-1468-3p, hsa-miR-548aj-5p, hsa-miR-3646, hsa-miR-586, hsa-miR-7-1-3p, hsa-miR-203a-3p,
hsa-miR-5681b, hsa-miR-3927-3p, hsa-miR-613
